regulation of cell communication
Mus musculus, Gene Ontology annotations

Any process that modulates the frequency, rate or extent of cell communication. Cell communication is the process that mediates interactions between a cell and its surroundings. Encompasses interactions such as signaling or attachment between one cell and another cell, between a cell and an extracellular matrix, or between a cell and any other aspect of its environment.

Identifier: GO:0010646
Parent terms: is a regulation of cellular process
Regulates: regulates cell communication
Child terms with annotated genes: regulation of signal transduction (3347); regulation of cell communication by chemical coupling (2); positive regulation of cell communication (2180); negative regulation of cell communication (1655); regulation of cell communication by electrical coupling (16); regulation of hormone secretion (349); regulation of transmission of nerve impulse (32); regulation of Wnt protein secretion (6); regulation of AV node cell action potential (4); regulation of Purkinje myocyte action potential (1); regulation of SA node cell action potential (3); regulation of trans-synaptic signaling (785); regulation of synaptic signaling by nitric oxide (2)
Aspect: biological process
Further genes annotated only to more specific terms: 3963
Evidence codes: IEA electronic annotation; IMP mutant phenotype

Genes annotated directly (3):
- Ddo (D-aspartate oxidase): involved in, IMP PMID:26961959; IMP PMID:35915065
- Grin1 (glutamate receptor, ionotropic, NMDA1 (zeta 1)): acts upstream of or within, IMP PMID:16299502
- Zfp568 (zinc finger protein 568): acts upstream of or within, IMP PMID:21094155

Genes annotated directly: involved in, IEA (15):
Adora1, Adora2a, Adora2b, Adora3, Gsg1l, Hip1, Itsn1, Lif, Madd, Nedd4, Neurl1a, Nrg1, Osm, Plk3, Rptor
